limb bud
Homo sapiens, Harmonizome dataset TISSUES Text-mining Tissue Protein Expression Evidence Scores

A swelling on the trunk of the embryo that becomes a limb. (BRENDA Tissue and Enzyme Source Ontology, BTO_0001640)

Set type: tissue
Association: protein-tissue associations from automated text-mining of biomedical literature
Measurement: association by text-mining

Genes (417):
SHH, ZP2, FGF4, HOXD13, HOXD11, HOXD12, GLI3, HOXA13, FGF8, KIAA0586, MSX1, PAX3, SOX9, MYF5, FGF10, MSX2, ALX4, MYOD1, BMP4, FGF1, BMP2, HOXA11, GREM1, WNT7A, TBX4,
LMBR1, TBX5, EN1, GLI1, MYOG, LMX1A, HAND2, IHH, MNX1, NOG, PTCH1, RIMS4, LBX1, HOXD9, LMX1B, HOXA9, ACAN, FGFR2, MYF6, FMN1, COL2A1, BMP7, SCUBE3, CDH2, PITX1,
HOXB6, SIX4, SHOX, TGFB1, TBX2, HOXD10, HOXB8, DDX59, SDC3, FN1, WNT5A, FBXL12, SERTAD4, MAB21L2, HOXB7, CYP26B1, TNC, RARS1, GDF5, FGFR3, DLX5, PAX1, MTERF4, AFF3, SIX1,
FGFR1, ALX3, TBX15, TWIST1, MET, TCTN3, GLB1, DLX6, LMCD1, CRABP2, SP8, SPATA6, ARID3B, SHOX2, PRPF40A, CHRD, GOLGB1, ALDH1A2, PITX2, WNT9A, MAB21L1, SOX5, GLI2, SPRY1, OFD1,
PAX9, SOX6, BMPR1B, EYA2, DUSP6, WNT3A, FLRT3, PAX7, CYP26A1, DACT2, HS6ST2, ETV5, RUNX2, SHISA2, WNT6, TBX3, SCUBE1, BARX2, ZIC3, FZD10, WNT2B, MED31, HGF, NFAM1, HS6ST1,
ZNF219, PAPLN, EIF3CL, NOTCH1, CACNG4, TMEM100, HOXC6, RAD54L2, HSPB9, MYH6, PTCH2, ALPG, ALPL, ALPP, FUZ, COL26A1, SLAIN1, FGF17, PBX3, MEOX1, RBP2, TBX18, BMPR1A, GPRASP1, LEF1,
CDCA4, DACT1, FGF9, RWDD2B, TWIST2, HOXC13, NTAN1, VCAN, SMO, FGF2, PRRX1, RSPO2, SALL1, MEOX2, ZIC2, CRELD1, DYNC1I1, SPRY2, EXT1, ODF1, KIF26B, EPHB3, WNT11, EN2, ZBTB35,
USP29, DBX2, TGFB2, SIX5, RFNG, FST, LY6H, PBX2, FOXRED1, SFRP2, HOXA10, FBXW4, EIF3C, NTN3, RARG, FZD1, PKNOX2, SNX3, CUX1, RUNX3, TGFB3, GSPT1, DKK1, TFAP2A, GJA1,
IL17B, COL11A2, SLITRK6, IFT88, ATF5, TSHZ1, MTF2, NDN, MEIS1, GLIS1, ARHGAP31, ARL6, HOXB9, DUX4L4, COL10A1, DUX4L9, PRTG, BMP6, CD44, HAPLN1, TEAD3, IGF1, BMP3, NET1, COL11A2P1,
CYTL1, SPRY3, EXTL2, ETV4, FGFR4, FKBP1C, LTO1, SIX2, HSPB3, MED15, KAT6B, EPHA4, EVC2, DKK2, CTBP1, DACT3, GSC2, GDF11, MYL1, HES6, EXTL1, MMP13, PBX1, CASP8AP2, TENM2,
HOXB5, LMO4, TMEM216, TLE2, RARB, CRB3, SP7, SRSF4, SALL3, CHAF1A, DSCAM, DCN, MIR363, TLE1, DCAF7, CDH11, NCAM1, MKX, NID1, FGF19, VANGL2, MYOM2, SCUBE2, PTHLH, CTBP2,
FRZB, SP6, NGEF, DDX39A, WWP2, MYL3, SOX14, WNT1, DLX3, ZIC1, IFNLR1, MTERF1, ITM2A, MSTN, ACTC1, ZBTB16, ROR2, YAP1, PRICKLE2, UFD1, IRX5, GPC5, BMP5, SOX11, CHUK,
MEIS2, HNF4A, UGDH, ZIC4, SEMA3D, EYA4, ALX1, ASCC3, ADAMTS20, MUSTN1, JAG2, HAS2, HOXC11, GBX2, PTH, EPYC, PTP4A2, FOXF2, ISL1, NGF, GDF1, DHODH, NDE1, RUNX1, MATN3,
PRDM1, ZNF331, VEGFD, MAF, CERS4, EYA1, TENM4, MKS1, PRICKLE1, P3H1, MAFB, SEM1, DLL1, HMGN1, HOXD1, CDC45, TFG, TBX1, TLE3, AFG2A, CAND1, TRIM15, TRIM10, CUX2, SPART,
CHRDL1, PHF6, RANBP1, NR2F2, HSPB2, C12orf57, AKAP13, HOXC9, DMRTA1, RREB1, TRIM26, CHST11, BMP1, ZEB1, GPC4, BCHE, MTHFD1L, GADD45A, MATN2, LPAR4, B3GAT1, QRSL1, USP1, EHD1, TGM3,
CDH7, MAFF, DVL1, LRP4, LGALS4, NPR2, AKAP5, OSR2, LAMB2, TENM1, LDLRAD4, SRSF5, FGF13, EFNA5, TFAP2B, SUPT20H, ID1, PLPP3, DUX4L8, GATA4, HOXC4, CFL2, IRX1, WDHD1, STRA6,
EBF2, SMAD4, TLE4, WNT16, HOXD4, EFNB1, PPFIA1, HLX, INS, IRX6, FZD3, CDH19, G0S2, HMGN2, EVC, ARX, CD2BP2
